Gene set: HSPA5
Species: Homo sapiens
Database: Harmonizome dataset Pathway Commons Protein-Protein Interactions
Description: heat shock 70kDa protein 5 (glucose-regulated protein, 78kDa). The protein encoded by this gene is a member of the heat shock protein 70 (HSP70) family. It is localized in the lumen of the endoplasmic reticulum (ER), and is involved in the folding and assembly of proteins in the ER. As this protein interacts with many ER proteins, it may play a key role in monitoring protein transport through the cell.[provided by RefSeq, Sep 2010] (NCBI Entrez Gene Database, 3309)
Link: http://www.ncbi.nlm.nih.gov/gene/3309
Set type: interacting protein
Association: protein-protein associations from low-throughput or high-throughput protein-protein interaction data
Measurement: association by data aggregation

Genes (2585):
RBBP7, TUBB8, PRPF19, PCSK7, KRT76, EEF1A1P5, NPM1, TEFM, PHKA2, NEXN, HNRNPA1L2, EDC4, TNFRSF1B, NCK1, LRRC40, NKRF, HNF4A, HCLS1, SEC16A, SKA1, RPS6KB2, SYMPK, TRA2A, CBR3, ALDH18A1,
WAPL, GP1BB, TPI1, RRP1, H2AC7, DSG1, ACAA1, DNAJA3, H3-3A, RPL7L1, DDX27, PRKAA2, ARFIP1, PIK3CB, ARSB, ALKBH7, NQO2, EXOSC2, VSIG8, PSMD8, CARM1, UBE2N, MPO, CHMP2A, UCHL5,
DHX57, PTPN23, TMA7, ELAVL1, DAZAP1, SNAP23, VPS36, PKP1, KRT6B, GAR1, ALB, ENAH, ZNF326, G3BP2, ATP9A, TPM1, PSMD13, METTL18, CKAP5, DOCK2, ETV6, VPS45, KLHL12, TPR, DDX1,
DDX39A, DCTN1, FTSJ3, TOP2B, RCN2, IMMT, RANBP1, AGO4, RPL19, CCT6A, CTSA, SHMT2, HSD17B10, TPM4, QPCTL, H2AC25, ERP44, BLM, MCM2, CHERP, HSPA9, TADA2A, RNF2, SFPQ, MRPS23,
SAR1B, ATP2A3, SRP72, CDC37, TIMM44, FASTKD4, PPP2R2D, MAP7, TUBA3E, RPS29, NDC80, CAT, ILK, SLK, S100A2, RPL36AL, RPS10, TUFM, STK38L, EHD1, ZC3HC1, CCT3, NOC3L, STAT3, ANXA7,
PCBP1, TIMM21, EIF2B2, MTAP, SEC23B, GSK3B, ACTN4, DNM1, H1-3, MRPS9, PA2G4, PDCD6, PIK3R1, FBXO25, UBTF, DHCR7, PKHD1L1, GSTO1, CLU, POLR3H, PSME4, TBC1D15, LGALS7B, NUP37, DSC1,
MYL12B, RPL3, DBT, SERPINB3, AQR, DHX15, KCND3, PSMA2, KRT16, ECPAS, VPS33B, CASP8, ECT2, UBA1, SLIRP, ORC3, SNRNP70, CKB, ERC2, UBA5, SNRNP27, TUBA4A, PNN, DMAP1, NUMA1,
CHD1L, DNM2, TUBB1, LTV1, AIMP2, EIF6, TMOD3, DDX3X, PAK2, ST13, YTHDF1, TF, SF3A1, NUDT16L1, MOV10, TUBG1, THOC2, CSTA, PARVB, FBXO22, ALDH2, PABPC3, IQGAP3, UNC45A, RAB13,
TNPO2, ALDH9A1, NOP58, COL8A1, DLAT, STK38, ATR, PRKAG2, MCCC1, SF3A3, ATP5F1A, XRCC6, ARRB1, DNAJB5, LIMK1, FUBP1, PSMA7, OLA1, POLR3D, RPS21, CNTNAP2, FIS1, DDX19A, RPL23, DSG4,
WNK3, MATR3, ATP5F1C, QARS, DOK7, BRD2, DIMT1, ARHGEF2, TFRC, TANC2, LSM3, VCP, CTSD, KRT6C, MYO6, KPNA2, SERPINH1, AKR7A2, GEMIN4, CYP11A1, RPS14, RACGAP1, TIAL1, PIK3R4, AGRN,
GPAM, S100A7, TMEM132A, PGAM2, AMOTL1, MRPL12, GLB1, COPE, CYP4Z2P, RPL10, RHOT1, MSH2, RPS2, ALDOA, PSMB2, GTF2B, LLGL1, SUN2, BPNT1, YWHAQ, HNRNPUL2, COPG2, RBSN, PPP1R12A, UTP18,
GSN, SRP19, OTUB1, ESYT1, PMVK, PRCC, BTAF1, CYP19A1, SRPK1, PCP4, CDC23, HIC2, CBX3, VDAC2, PWP1, MAP3K14, PRKCA, STAT1, ARMC8, ERP29, EXOC4, XRN2, CALCOCO2, STK33, STIP1,
FOXK2, NCOR1, MTPN, PSMD11, PDCD6IP, HLA-B, NIF3L1, GFAP, NIBAN2, CDC20, FKBP4, DMD, PSMC3, ADNP, SEPTIN7, TP63, HMGA1, DBR1, PDHB, HNRNPU, MAGEE2, HNRNPL, GNL2, HSPA2, MKI67,
SEH1L, TWF1, RPS6KA3, SRSF6, DNAH3, CEP57, BCAP31, ACOT13, RPL18A, DDX41, HBG1, ACIN1, L3MBTL3, NUDT1, DOCK7, GNB3, CFTR, GTF3C2, WDR33, TUT4, PDHA1, NSUN5, AKAP8, PSMC5, EIF4G1,
CAPZA2, CPSF2, POLR3E, KRT77, PAFAH1B3, PIK3CA, KRT9, VPS35, CPNE1, TNRC6B, TUBB4A, RANBP9, H4C6, METTL23, RPS27L, LRRC1, BRD7, SREK1, NOLC1, EEF1A2, TXNRD1, LAS1L, KRT1, KNDC1, DNAJB8,
KTI12, DPYSL5, AZU1, SAFB, PTBP2, EIF4G2, PSMC1, KCNH2, PSMC4, NAA10, TAF12, RNF32-DT, YTHDF2, TAF5L, GRN, AKT1, MSN, SPECC1L, STAG2, CAPG, NFKB1, USP15, PSMD6, NELL1, UPF1,
LSM12, WDR36, AURKB, IGHG1, SNHG32, BEND5, RPLP1, SPECC1, IGF2BP2, PLRG1, ARPC1A, APRT, MORF4L2, TNKS, WWP1, TCERG1, GAK, ALPP, DST, SMARCAD1, SSR4, LSM2, ATP5PO, TMEM67, DHX9,
KANK2, HNRNPM, GMPS, SNRPB, XPO6, SRSF4, ESR1, TMEM160, S100A14, IGF2BP1, DOCK5, LUZP1, FYTTD1, LBR, CAMK1D, CAPRIN1, INA, MAP3K11, RFX1, BABAM1, MARS1, TANK, SNRPD2, EEA1, MYO18A,
SCAF8, ANXA11, SRSF2, GLYR1, PRNP, USO1, ARPC3, QDPR, EIF4G3, DDX3Y, INTS3, TPM2, CCT5, HNRNPR, CUL9, SLC5A3, GRPEL1, SRRT, CANX, CUL1, IKBKG, RPL10L, H1-10, BUB3, TCF7L2,
MAP2K7, SF3B3, U2AF1, DNAJC1, RANGAP1, POLR1E, QKI, VTN, TPP1, MRPS27, ATP2A2, HSPA6, HAT1, AP2A2, U2AF2, ACTB, CDK5, COPB2, PPT1, PGAP1, GABARAP, DDX18, COPRS, TMX1, RACK1,
RPS25, ITM2C, TPM3, RPS9, CNOT10, RANBP6, BRD8, MAP3K1, MAOA, GPI, KRT32, VAMP8, RARS1, ARG1, ZBTB7C, RNF17, MTHFD1, ATG4A, MAP2K4, ERN1, PRKAG1, ARR3, MGST1, PPP2R5C, MYCBP,
RAF1, AHNAK, HK2, STRAP, RPL26L1, HTR3A, HNRNPA3, PTPN11, UBE2K, EPHB4, PPP1CB, PGAM5, AGO2, SAG, EIF3A, ULK3, PSMB5, TMED9, CDH1, KYNU, FOXK1, MYO9A, PSMA4, CEP290, PEA15,
SNX2, EPRS1, TRIP13, JUN, PIK3C2A, FERMT2, YWHAZ, DGKZ, RPL15, RFC4, PRDX2, PIP, MRPS11, ANXA6, PRKAA1, ACAD11, SNX12, DHX36, WDR45B, POFUT2, CALR, TTK, TBK1, FLII, PDIA4,
HSPB1, TRIM23, RPL23A, CAP1, SCAP, EIF5, PHC2, PAK1, SEC31B, PDAP1, POLR1A, VWF, TFAM, RBM3, RPS6KA4, MRPS14, GPS1, FBL, SUB1, PLOD1, GTPBP2, PTBP3, EIF4H, ANXA1, KYAT3,
INTS13, TLN2, USP19, PCM1, SUMO2, ATM, TRUB1, MED4, LETM2, HELLS, HNRNPA0, COMT, NR2F6, DBN1, RAB11A, FER, LENG9, AP2B1, RUVBL1, CFL2, ALDH1B1, CTTN, APOBEC3B, EPM2A, CAV1,
MAP1S, APBB1IP, NUP153, PTCD3, RAB15, SQOR, FEN1, SLC25A10, POLG, RDX, HNRNPH1, IDH2, ERAL1, NCAPD2, CDK11A, BYSL, MARCKS, SNRPB2, MLEC, HSPH1, ALDOC, FTO, A2M, SRP9, SCYL2,
GTPBP1, PEBP1, IDH1, FLNC, PSMC2, IGHM, CDK9, DARS1, LRRC59, CSTB, SUMO4, PPP4R4, ATIC, SEC13, PICALM, KHDRBS1, GULP1, MIDEAS, LARS1, SAMHD1, RPS23, EXOSC6, VPS13A, IQSEC1, ACTR1A,
COASY, NOP56, LIMS1, SERPINB4, RAVER1, EHMT1, NOP10, POTEKP, LMNA, EPB41L5, CKM, MCM5, MAP3K7, TG, LDHA, TSR1, CAPN6, OS9, SRSF1, CDC5L, IRF3, WDR6, WDR48, HAUS7, PKP2,
YBEY, RCC2, AKAP8L, MAPK7, PDCD5, CAMKMT, GRB2, RPL13, SACS, UBL5, GTF3C1, HAUS2, MFAP4, RAP1B, NME1, SMC1A, THAP1, LUC7L2, PABPN1, EIF2D, NSUN2, SLC25A5, SF3A2, NFIC, CDC42,
MAP3K8, NUP210, UBE2NL, EIF4A3, MAP1LC3A, VAV2, GYG1, FMR1, BRIX1, LMNB1, PSMB1, ELF2, SRPX, KRT19, LRP4, MRPL16, METTL21C, STXBP5, ATP6V1B2, RBM14, HLTF, RPS11, CDCA4, MSH6, OCRL,
NCKIPSD, PUS1, NPLOC4, ERRFI1, EEF1A1, FLCN, DLD, NOM1, MYO1C, NSMAF, HNRNPH2, PSMG2, KIDINS220, RPS19, RPL30, RBM25, SKA2, DGKE, TFG, GNB4, LYZ, UBE2Q1, GNB1L, MYBBP1A, H2AJ,
HSPA7, MYLK2, GABARAPL1, MRPL43, MORF4L1, MARK2, HDHD5, CBX5, SMC3, FLG2, PSMG1, MGME1, NEK9, AAMP, GUCY2F, RPA2, BAIAP2, H2AC14, ARRB2, MVP, PPFIA1, ETF1, UGP2, ITGA11, CACNA1C,
ARFGEF2, ACTG2, CTNNA1, DYNC1I2, STOML2, STOM, F8, NAT10, KDELR2, IKBKB, TIMM50, EIF4B, AGO1, KRT18, CHUK, TUBA3C, SEPTIN2, FDFT1, RPS27, CPAP, KIF5B, GPC4, RPS6, CLIC1, LCT,
TBL2, R3HCC1, AGPAT5, DCUN1D1, RIF1, PFN2, FKBP8, ATP6V0D1, KMT5C, NCBP1, CTSH, STAB1, DDX47, MARK1, KRT73, IQGAP1, UCHL1, PDCD10, PRRC2C, ATP1A1, PRSS1, TP53BP1, DOCK8, SHMT1, STBD1,
WDR77, LAMB2, DDX21, PSMB4, CAVIN1, SMYD3, DSC2, GLRX3, VPS53, MRPS28, CNN3, PIK3R3, KRT33B, HSP90B1, MELK, EEFSEC, POLDIP2, RPL28, SEC61A1, PTK2, CSK, CDKN1A, RPS4X, CRK, GEMIN5,
SPIN1, OPA1, BAG4, SLC16A1, POGZ, USP9Y, RRBP1, LAMA3, SHOC2, EPB41, AICDA, TMEM33, CKMT1A, ZC3H11A, ATP5ME, SEPTIN9, ERLEC1, ILF2, RAB39A, ZYX, THOC1, CDCP1, DOCK1, WNK2, HDAC5,
TOMM34, TMED2, SYN2, BZW1, GALE, MCM4, CDK13, PRPF8, PELP1, NEK1, CAD, POLE, PPP2R5A, AMFR, KCTD9, SRRM1, RPL7, UBAP2L, BIN1, IARS1, HSP90AB1, SMARCA4, STAU1, ZNF516, LIMA1,
ACSM3, POLR1G, RBMXL2, KRT8, PRKN, STS, WDR11, MMP2, PPP2CA, KDM1A, SLC25A1, DRG1, BCL2L2-PABPN1, ECH1, PHF5A, TAF9, CLPX, CUL2, WRN, PKP3, ABCF2, RBBP5, ZMYND11, H2AC1, CAPNS1,
KANSL1, PYGL, DDX54, EIF4E, MAPK1, DDAH1, XPO5, CLIC5, DGKH, SLC3A2, PRKAB1, EIF3E, RBM12B, LASP1, MARK4, NBN, PRDX6, ZNF300, PIN1, SAFB2, DYNC1H1, MACROH2A1, LRRC47, SETX, ST13P4,
MCM3, IPO8, YWHAH, TKT, RPL5, STMN1, PKDREJ, LGALS3BP, PPP3CA, E2F3, VAMP2, AK2, PRPF38B, GSDME, OAT, RASSF1, SRSF7, CBLB, MCF2L2, NUP155, PKLR, NUF2, KIF26A, ACOX1, TNFRSF1A,
EPB41L3, ABCF3, RPS8, RAP2B, RAD21, MET, RPL35, SGO2, MYL6B, SUPT16H, PCF11, BAG6, MAP2K5, IGF2BP3, HNRNPCL1, KIF27, TENM3, VPS33A, EFTUD2, PAICS, H2BC13, PRPF39, PIK3C3, SRP54, MYO1A,
RPL7A, C18orf32, PSMD9, PIK3R2, SH3BGRL2, EIF3L, DDX6, PPP2R5D, KIF11, FN1, TOPBP1, DCD, MRPS6, CRISPLD2, CAPZA1, FERMT3, DNAAF4, POF1B, CARD10, SNRNP200, YES1, RBM10, NFKB2, EIF3G, SPRR1A,
CSTF3, SARS1, SLC7A5, CELF2, PLEC, NFKBIA, NDUFA9, STX4, HYOU1, CLIC2, HSDL2, TUBA1A, H2BC21, PDPK1, NEFM, SMARCE1, EXOC3, EPB41L2, AHSA1, MDM2, RBM45, POP1, POLD1, CLTC, NAP1L4,
UBB, PSMD7, KRT15, SIN3A, MAGED1, PSMA5, ARF1, CHMP4B, SFMBT1, PPP4C, GDI1, RBM39, MYH10, IKBKE, NACA, NOC2L, STXBP1, SSUH2, CKAP4, SNX4, CUL4B, BASP1, MYL4, CALU, ARF6,
RPL13A, PCCA, NUP98, DCPH1, BOLA2, AP3B1, RPL12, LGALS1, METTL22, DEPDC7, EIF3F, AMOT, ARL2, TAOK1, RBM15B, TIA1, PCBD1, GNB2, EEF1D, S100A11, SPTBN1, ABCE1, ZNFX1, KARS1, PTGES3,
PCBP2, CTNND1, RELB, RAB5C, GYS1, TUBB4B, RPL17, SMARCC1, ACO2, TP53, KIF2C, SNRPG, DYNLL1, RPL34, VDAC1, TBKBP1, QPCT, CSNK2A2, DDX28, CNBP, NHS, PARP4, ITGB1, TGM2, SPR,
CAB39, EIF3K, TPX2, MYL6, ATP2B4, PAWR, APOBEC3C, MRPS26, PSMD1, TCOF1, PGAM1, TRAP1, IK, FBXO2, RXRB, POLR2C, COBLL1, ERLIN1, S100A8, EIPR1, CDIPT, SRP14, UPF2, CHCHD2, RAB11FIP5,
TTC9C, RBM34, MAT2A, AIMP1, ZC3HAV1, PCNA, HDAC2, AP2S1, SMARCD1, RPL36A, SMURF1, H2AC6, CLK3, CUL3, IMPA1, UMPS, EIF3H, UBE2S, NEFH, RPS26, TRIP12, CNOT1, GNAI1, EIF2B4, PFKL,
LCP1, RPL6, S1PR5, HP1BP3, GPRC5A, RNMT, PSIP1, VPS26A, INPP4B, GM2A, ROCK1, ANAPC7, IPO7, YBX3, DNAH2, EEF1G, PLCB3, CS, GUSB, PDLIM5, TAF15, PPM1G, RAB14, DDR1, PTPRF,
UCK2, USP10, TSG101, ANAPC2, CAPZB, NHERF1, RBM15, PPM1B, SMAP2, SVOPL, FYCO1, H1-0, MAP2K1, UBE2V1, XRCC5, AP2M1, PPP3R1, PXN, GNL3, NDRG1, DCPS, VPS52, YEATS4, SUPT5H, PAFAH1B2,
CDC16, SNRPD3, RPL18, KHSRP, HIP1, HNRNPDL, ERBB2, SACK1H, PPM1D, BACH2, SHC1, ARCN1, ARHGAP17, COPB1, PACS1, USP48, RECQL4, H2AC19, PPP6R3, ACAT1, ITGA5, DAPK3, GTF3C4, RBMX, WDR62,
RPS16, SPRR1B, HNRNPUL1, CAMK2G, SCRIB, FLOT1, KAT2A, WEE1, RFC1, H2AX, DNAJB1, NUDC, GLUD1, AAK1, CDK2, GMFB, FH, PITPNA, MRPS34, ATXN10, GFM1, AMPD1, GNA14, DNAJC19, ZBTB4,
SURF4, BCAR1, AP2A1, HLA-A, GSTT1, DGCR8, PTPRD, HSPA12A, ABCF1, POLR2A, AZI2, ANXA2, NCOR2, GART, HDLBP, NCOA5, ALYREF, AFG3L2, CUL5, SNCA, SIK3, ACADM, TWF2, GRB7, KRT71,
P4HA2, ESD, ANXA4, PHB1, GSTM1, NUP188, FCHSD2, CEP76, ENO3, HSPA1B, DCTN2, ETFBKMT, TMEM109, EIF2AK4, BRD4, SRSF11, TRPV4, LYPLA2, SMARCC2, CHLSN, WDR26, MTREX, SEC61B, PSD4, APLP1,
KRT5, SIK2, SRSF3, TRIM21, SEC24C, FSCN1, ASNS, ARHGAP21, GALK1, PRTN3, PRP4K, NOP2, CALML5, RPL29, SRPK2, MTA1, ZC3HAV1L, COA6, CPSF6, DYNC1LI1, FERMT1, NDUFS3, ENOX2, ATP1A2, YWHAB,
USP54, CWC15, RFC3, GRWD1, ELP1, CSNK1A1, HCFC2, ITPR3, ARHGAP29, NONO, DHX30, ANLN, TUBB, CHEK1, H2BC12L, SFTPC, NPEPPS, RIPK1, SF3B2, TTN, BCL7C, SMARCB1, RASSF5, GRB10, PIM1,
PELO, CCT4, KRT80, ITGAV, PPID, YAE1, KRT4, H1-4, ERLIN2, CD59, MAP2K3, PHLDA1, MRPL19, SF3B1, GMDS, NDUFS1, METTL13, RO60, EP400, SSB, LIN7A, EIF2S1, RPL14, CPSF7, SMN2,
USP39, GDI2, TSHR, RBM17, EXOSC4, S100A6, RPSA, TNK1, F7, RSU1, PGD, CASP7, RPL37A, RPL8, MPP2, MTNR1B, PUF60, VAPA, GOLGA2, KRT24, SNU13, LDHB, MTNR1A, NUP93, KEAP1,
ANGPT2, SUMO3, DECR1, NAA38, LRPPRC, GANAB, BUB1B, LEO1, ADAMTSL4, CPT1A, CENPF, EIF2B1, DDX39B, NIPSNAP1, HIRA, SLC39A7, PPIA, IDS, MAP3K3, PAXIP1, MDH1, RIPK3, PSMA3, KBTBD6, RRS1,
DIAPH1, DYNLL2, RTRAF, CNOT3, ADRM1, LRP11, RFC2, LUZP2, ARAF, NAP1L1, ENO1, MED12, DPH1, RAD50, NR2F2, CLTCL1, MCCC2, NUAK1, HNRNPH3, IGHG2, EPHA2, PDE4D, DHX16, APOE, SRC,
MTHFD1L, UGDH, TOX4, HNRNPA2B1, PPP2R1B, LDLR, LONP1, SERPINB12, SHROOM3, TOP1, HUWE1, ABCD3, HBS1L, ATRX, CDC27, AFG2A, AGK, HSP90AB2P, WDR1, HDAC6, PIGK, GARS1, AP1B1, MRPS22, SLC25A13,
PRMT1, PRMT5, SKA3, COPS5, AP3B2, SNRPA1, TRIM29, RPN2, PTEN, TUBB2B, DYNC1LI2, TEX10, LANCL1, PEX19, FLG, ACTR2, PBRM1, RPL35A, PPIB, PI4KA, MRPS17, ZSWIM7, SF1, DAB2, PRKAR2A,
PFKM, DNAJC7, CNGA3, EIF5A2, DCAF1, ARAP1, PHB2, ATG3, POLR1F, FMNL1, SDC3, H2AZ2, ENO2, RPL26, TAB2, AARS1, ARHGEF11, CNP, RBBP6, NUFIP2, PRKCB, MAP1A, UBASH3B, NOTCH3, SNRPD1,
PTCH2, ACP1, ZW10, RPL32, ARHGAP1, RBM28, IPO5, MAP2K2, PRDX1, RBM4B, FARSB, RPA3, NSF, SYNE1, KCNAB1, SRP68, YARS1, VHL, DNAJC10, HBZ, PES1, RPS5, HNRNPA1, TUBB6, CPNE8,
ARF4, PURA, MRPS25, LDLRAP1, KRT10, S100A10, FNIP1, RCC1, XPNPEP3, DDX19B, CDK7, PCMT1, ERCC6L, HPRT1, NUDT3, RIOK1, GLA, EXOSC1, HADHB, MYOCD, COPG1, EIF3C, KRT6A, HERC2, RBBP4,
TNIK, UBE3B, ETFA, S100A16, PPP1CA, NIPBL, HSPA1L, STT3A, PSMB3, PTBP1, PRKDC, LRRFIP2, KPNA3, PRKD1, H2AC20, MLF2, PRPF40A, DNAJA2, ITPK1, HTATSF1, DDX5, KIF3A, PCCB, RPF2, MTA3,
TUBGCP4, COXFA4, KLC2, RAB10, P4HB, LRBA, LRRC15, ACTG1, GTF3C3, ACACB, ANP32B, PAN2, RGS3, VPS51, NBR1, HEBP2, PSMD4, NF1, WRNIP1, FBXO6, SDHB, S100A9, FANCI, DNAJB2, HNRNPC,
RNPS1, AP3D1, NXF1, GPS2, NQO1, INTS5, PGK1, INPPL1, ZNF676, TRIM41, RPS6KA6, SFN, PPA1, SMC2, DNM1L, EXOC1, KRT13, IPO4, ACTN1, TTBK2, DNAJC13, SRSF9, ERH, SGPL1, RPS4Y1,
GOLGA4, CLTA, EZR, SND1, MYO1B, PNP, TRAF6, PPP2CB, SRRM2, AURKA, YY1, PRDX3, H2BC9, WBP2, JUP, STAT2, HSD17B4, THBS1, RPL36, C1QBP, SPTAN1, IGKV1-5, GOLGB1, CCT7, MYO3B,
LRP1B, ZNF148, DDX24, HNRNPD, CLINT1, IFIH1, KRT7, YWHAE, MACROD1, MRPS18B, SPEN, SOS1, ANK2, THEM6, SMARCA1, KRT81, CALM1, H1-6, RPS12, RAI14, TRIM28, DGAT2L7P, SPG7, BAG2, LUC7L3,
ATG7, IMPDH2, LGMN, IPO9, NKTR, RPS10P5, DUT, SPATA24, GATAD2A, YWHAG, DDX23, H2AC21, SMARCA5, MARK3, PSMB6, TAGLN2, GEMIN2, GPR37, HTRA1, SRM, DNAJB9, APOD, APC, LTN1, EPS8L2,
POLR1C, NASP, NDUFA2, CNDP2, ACTR3, STK10, PARP1, FUS, H3C2, INTS1, PPP1CC, TSR2, SPTBN2, CDK11B, U2SURP, SUGP2, LARP4, PRPS2, SNRPA, RPL10A, ZNF207, SUCLA2, CYCS, SF3B4, CHD4,
SEC22B, PTK2B, NEDD4, PIPOX, TBL1XR1, SRSF5, DDB1, DEK, HIP1R, STAG1, VAT1, CSNK2A1, SRI, IGF2R, SPART, NCAPH, SLC25A22, HRNR, PLK1, HMGB1, G3BP1, ACAD9, MOB1B, KMT2D, CDKN2AIP,
TGM3, MPP1, FLNB, PSMD2, PFN1, CTNNB1, UBC, NDUFV2, GTF2I, HSPE1, EFNB1, HTR7, GABARAPL2, ZNF510, PRKCZ, CORO1C, RAN, FLNA, TUBA4B, PRH2, SIRT1, TUBA1C, EXOSC9, ROCK2, NOS2,
RPS3A, UTP3, NCAPG, FIP1L1, NELFCD, FAR1, ACACA, RCN1, ARPC4, MYO15B, EED, PRKCSH, KRT14, EPPK1, EEF2, GSPT1, PKN2, API5, KPNA4, SEC24B, H2BC11, CALD1, FHOD1, TAOK2, CALB1,
SCARB2, TUBA8, GLO1, ACTA1, FAU, DAGLB, MCM7, CPA1, HLA-C, DNAJB6, AFG2B, ACTC1, PSMC6, CRKL, NAA15, KRT75, ZRANB2, IDI1, RING1, FLOT2, PAK4, UTRN, EPDR1, CHD7, TUBB3,
HEBP1, RNF130, DNAJA1, SEC23A, PRPH, VPS28, SNX3, SERAC1, ILF3, TGM1, IQGAP2, TRMT1L, PTMA, CHD3, KIF21A, HSPA4, GOT1, TRIM45, SEC31A, OFD1, TK1, DYRK2, MCM6, CEP250, KTN1,
NVL, ARPC5L, NME2, SENP3, ELL3, SNUPN, DDX50, MYH1, FASN, ACSL3, ELOC, KRT2, GPC6, SERPINB13, VIM, AHCTF1, UNG, UBN1, EGFR, PON2, TMEM62, DHX29, RPS28, RCBTB1, MYL12A,
SERBP1, RPL27A, ARHGEF6, CAMKK2, SPINDOC, AZGP1, H3-4, KRT82, MAGED2, CTPS1, RBM12, DPYSL2, ESYT2, SART1, PFKP, SSR1, TUBB2A, PPP3CB, NHERF2, MOB1A, SLC25A4, TECR, PRPF3, CLP1, CNOT12,
ATP5F1B, FABP5, PFKFB3, RSL1D1, COPS6, PRPF6, PLOD3, THRAP3, TBC1D2B, LDHAL6A, MED12L, POLR1B, PC, TAB1, LPCAT2, UBE3A, NTPCR, NF2, LACTB, BLVRB, RRP12, ZBED4, STRBP, TMPO, PGRMC1,
EIF3D, SMPD4, PSMA6, INTS12, DHRS2, STK24, EIF2S2, G6PD, UBD, RPLP2, ENGASE, SDCBP, LMO7, GATAD2B, RANBP2, COPS3, BCLAF1, LYAR, PRXL2A, WIZ, PAK5, RPS17, TNK2, UQCRH, MBNL1,
CLTB, TNPO1, BZW2, MLH1, MRPL13, TTF2, DGKG, PPP2R1A, VAPB, MTDH, PLP2, MAPK8, RPA1, SPIRE1, HSPA8, NUP205, RPLP0, PCP4L1, CEP55, STXBP3, NUP214, GGH, RBMXL1, DHX33, RMDN3,
TUBGCP2, KNL1, NIPSNAP2, ERBB3, CPSF4, ARHGEF12, TOP2A, TNFAIP2, ID2, DDX42, HFE, HSPA4L, GSTP1, CD2AP, DHX8, SLC25A3, UBE4B, RAP1A, HMGB2, CSNK2B, LPP, GSTK1, PSTPIP2, DDX20, APC2,
GAPDH, SERPINB2, HDAC1, ITCH, CAMK2D, ATP5MG, MAP1B, UBE2L3, MEPCE, EXOC2, UBQLN4, GNAI3, PRKCI, PDIA6, CPLX1, SFI1, GSTM3, RBM22, GGCT, HBA2, MYCBP2, PRPF4, CBR1, CFL1, EXOC7,
GRSF1, MAPK14, SERTAD4, ACSL4, SNRPE, CTBP2, EIF4A2, STK4, CDSN, ARL8B, ITSN2, ACADS, BCAR3, CUL4A, FKBP1A, NME4, PTS, TRRAP, COPA, ARHGEF1, HNRNPK, CIRBP, TSGA10, SEC24A, LOX,
SPTBN4, CENPE, ZCCHC8, RAB1A, DOK1, KRT35, PPIL1, YTHDC2, CDK3, HNRNPF, WDFY3, KRT3, RPS13, RFC5, MLKL, ORC2, DTYMK, SART3, FHL2, H2AC4, GOLGA7, GSK3A, H2BC17, FANCD2, ITGA4,
EIF2B5, EWSR1, MAPRE1, GCN1, TYMS, VCAM1, LARP1, SSBP1, WDR18, NUCB2, SET, ABLIM1, TMEM43, PRKACA, GTPBP4, PHGDH, PKN1, H1-1, MAG, CTBP1, SAR1A, C8orf33, RAB33B, DAP3, MED14,
ATP6V1G2, PCLO, RHOT2, LYPLA1, SRSF10, RAE1, MIF, TLN1, RBM4, MAD1L1, ARF3, PABPC1, ANP32A, APOB, RTCB, NCOA7, STAT5B, UNC80, SLC16A3, SPTLC1, UBE2M, ITGB4, MBD3, MSR1, RPS6KA1,
KRT78, RPN1, BCAS2, NUCB1, NAPG, SQSTM1, MAPK13, RNH1, NECAP2, CASP12, PYCR1, PSME3, MDH2, PSMA1, AGO3, EIF2AK2, CDK12, ANKRD17, IQCB1, RAD18, PMM1, EXOC5, RCOR1, PDXK, RILPL1,
PDLIM7, METTL21A, GMPPA, DSP, ANKHD1, RPS26P11, SLC2A1, ABAT, EXOSC3, NDUFA5, SP1, PPL, CCM2L, HSPD1, ANKAR, SKP1, SIPA1, SYVN1, AIRE, RUVBL2, CACYBP, SNRPF, MRE11, NFKBIE, KRT17,
HBG2, HSPBP1, PCGF6, TXN, HSPG2, YBX1, CPNE3, EIF2AK3, HCFC1, SDHA, KIFBP, SNRPC, RAC2, UBL4A, PLS3, NHLRC1, DTD1, STON2, CSN2, MYH14, FBXO3, CIZ1, PPIH, PRKAB2, CTSG,
KRT27, GRIA1, GPD2, SIL1, CCT2, DCAF7, RPS3, MOGS, RPS15A, ARHGAP32, EPS15, PYGB, NIP7, ABLIM3, DNMT1, CNN2, SYK, PCGF2, PFDN2, CAND1, NRG1, UBR4, SCD, CEP70, ANKFY1,
EMD, NR2C2, VARS1, PSPC1, CPSF1, RAB35, EHD4, H2BC7, SREBF2, AHCY, STK3, BSN, CAPN1, TMC1, RPS24, SLC27A4, MAP7D1, UBA52, CHTOP, ANO5, PSMB7, BUB1, DDX46, HSP90AA1, SNAPC4,
PPP2R2B, MEMO1, ARGLU1, RPS18, RPL24, TRAF2, NAPA, DIDO1, ACOT8, DIAPH3, MPRIP, RFX5, PRKCD, PGM2, UBR5, PAFAH1B1, ANAPC1, PARVA, SMARCA2, H1-2, EIF4A1, SNW1, EPN1, EIF5B, NHP2,
RAC1, DRC4, ATP6V1A, PPP2R5E, PHKB, GBA1, ASAH1, WDR5, INTS8, IST1, DDOST, ATG16L1, RAB7A, CLNS1A, BROX, GEMIN6, RB1, CCAR1, ZNF638, CSNK1A1L, SMCHD1, VAV3, KPNB1, RAP2C, RAB3GAP2,
RPL11, HSP90AA2P, REL, ALDH3A2, THOC6, RPL27, YLPM1, ARPC2, LAMTOR5, TARS1, RPTN, UACA, ARF5, RBM7, SUMO1, MMP14, NARS1, EIF2B3, EEF1B2, H2AC13, MAP1LC3B, KCTD3, RPL22, NACC1, AKR1C1,
ATAD3A, GNB1, NEDD8, RALY, BRI3BP, DPF2, TTLL12, HBE1, ATG4B, ATXN2L, MRTO4, NSDHL, AHCYL1, NELFB, DKC1, RAB3C, EEF2KMT, WNK1, NUP88, GNAI2, EBNA1BP2, RNF146, SYNCRIP, SMU1, KRT31,
SH3BP4, IRS4, VTA1, CBL, RPL31, HIRIP3, HEATR1, JAK1, AFDN, NUP107, PUM2, PDIA3, NFKBIB, FUBP3, PCNT, ACTA2, MAP4, UBXN1, PSMD12, DPY30, XPO1, ACLY, ADGRF5, BRAF, CDC73,
EMG1, ACTBL2, RPL4, IRGQ, NUDT21, KRT85, SCIN, RPL38, RELA, DMKN, CYP2C8, TSLIG3A, EIF3I, OXSR1, H1-5, MACF1, CCNT1, SYNPO, HAX1, HNRNPAB, FAM120A, HACL2, CHCHD3, MDN1, SDF4,
GTF3C5, CDK1, DDX17, CDK4, ERCC1, ALPI, PPM1A, VRK1, CMYA5, TRIM25, TMOD1, RPS15, LRWD1, INTS6, H2AC12, VCL, ASPH, MYH9, HACD3, ZC3H4, CCNB1, DNAJB11, WBP4, SVIL, PEF1,
B2M, APEX1, GNAS, BCKDHA, OXCT1, EXOSC10, DLST, FAM91A1, SIRT3, TMED10, ACADVL, RPL21, ARID1A, TUBGCP3, AP1M2, SMC4, USP24, TARDBP, EEF1AKMT3, GUK1, PLA1A, EPS15L1, SUSD1, MTA2, RPS20,
XPOT, PKM, RPS7, CTNNA2, DENND3, SSRP1, PPP1R9B, ASGR1, KIF4A, EIF2S3, PAIP2, MASP1, BMP2K, SBF1, KPNA1, BID, TNXB, CHD8, FAF1, OGT, TNRC6A, SUPV3L1, ADRB2, CORO1B, KLB,
AGL, SLC25A6, SPIN3, PRDX4, PABPC4, TCP1, BAZ1A, ARPC5, SNRNP40, CCDC9, PCK2, INSIG2, NUCLEOLIN, LARP4B, PUM1, CLASP1, EIF3B, TUBA1B, HADHA, CEBPZ, CPSF3, POLR2E, PSMD3, CSE1L, VASP,
ACTL6A, RAB11B, SUGT1, MED16, AIFM1, COL17A1, RAP1GDS1, CCT8, CBS, EIF5A
